# LGALS3BP

Organism: Homo sapiens
Source: miEAA, miRTarBase mature

microRNAs (61):
hsa-miR-1-3p hsa-miR-1252-5p hsa-miR-125a-3p hsa-miR-1260b hsa-miR-1273h-3p hsa-miR-1343-5p hsa-miR-151a-5p hsa-miR-151b hsa-miR-17-3p hsa-miR-198 hsa-miR-204-3p hsa-miR-222-3p hsa-miR-2467-3p hsa-miR-26b-3p hsa-miR-296-3p hsa-miR-3125 hsa-miR-3141 hsa-miR-3158-5p hsa-miR-3614-3p hsa-miR-3678-3p hsa-miR-3683 hsa-miR-3689d hsa-miR-3907 hsa-miR-3916 hsa-miR-3934-3p
hsa-miR-3934-5p hsa-miR-3974 hsa-miR-4297 hsa-miR-4299 hsa-miR-4317 hsa-miR-4456 hsa-miR-4476 hsa-miR-4533 hsa-miR-4646-5p hsa-miR-4685-5p hsa-miR-4743-5p hsa-miR-4779 hsa-miR-493-3p hsa-miR-548q hsa-miR-5581-5p hsa-miR-596 hsa-miR-6126 hsa-miR-616-3p hsa-miR-6499-3p hsa-miR-671-5p hsa-miR-6716-5p hsa-miR-6758-5p hsa-miR-6827-5p hsa-miR-6837-5p hsa-miR-6851-5p
hsa-miR-6856-5p hsa-miR-6859-5p hsa-miR-6864-5p hsa-miR-6869-5p hsa-miR-6876-5p hsa-miR-7-5p hsa-miR-7113-5p hsa-miR-764 hsa-miR-765 hsa-miR-7978 hsa-miR-939-5p
